# protein O-linked glycosylation (GO:0006493)

Organism: Caenorhabditis elegans
Source: WormEnrichr library GO Biological Process 2018
Set type: genes annotated to a Gene Ontology biological process

Genes (26):
nstp-10 C47F8.5 F48F7.3 ogt-1 T15D6.5 pfut-1 bus-2 F14B6.4 gly-4 B0024.3 dpm-1 C47F8.3 bus-17 bre-2 E03H4.11 T09F5.1 pad-2 B0024.15 C54C8.3 F14B6.6 T09E11.10 nstp-9 gly-3 gly-5 bre-5
C47F8.6
